# CACUGGU

Organism: Arabidopsis thaliana
Source: miEAA, miRBase Seed family mature

microRNAs (1):
ath-miR4227
